ENPP2
Homo sapiens, miEAA, NPInter mature

microRNAs (160):
hsa-miR-1-3p, hsa-miR-100-3p, hsa-miR-103a-2-5p, hsa-miR-107, hsa-miR-10b-3p, hsa-miR-1184, hsa-miR-1205, hsa-miR-124-3p, hsa-miR-1257, hsa-miR-126-3p, hsa-miR-1262, hsa-miR-1263, hsa-miR-127-3p, hsa-miR-1283, hsa-miR-1284, hsa-miR-1301-3p, hsa-miR-1303, hsa-miR-1305, hsa-miR-130a-3p, hsa-miR-132-3p, hsa-miR-142-3p, hsa-miR-143-3p, hsa-miR-144-3p, hsa-miR-145-3p, hsa-miR-147a,
hsa-miR-150-3p, hsa-miR-15a-3p, hsa-miR-15b-3p, hsa-miR-16-1-3p, hsa-miR-16-2-3p, hsa-miR-17-3p, hsa-miR-190a-5p, hsa-miR-190b-5p, hsa-miR-194-3p, hsa-miR-194-5p, hsa-miR-195-3p, hsa-miR-196a-3p, hsa-miR-199a-3p, hsa-miR-199b-3p, hsa-miR-200b-3p, hsa-miR-200c-3p, hsa-miR-206, hsa-miR-2115-3p, hsa-miR-212-3p, hsa-miR-219a-1-3p, hsa-miR-22-3p, hsa-miR-27a-3p, hsa-miR-297, hsa-miR-299-3p, hsa-miR-29a-3p,
hsa-miR-29b-1-5p, hsa-miR-29b-2-5p, hsa-miR-29c-3p, hsa-miR-300, hsa-miR-302a-3p, hsa-miR-302c-3p, hsa-miR-3065-3p, hsa-miR-3120-3p, hsa-miR-3121-3p, hsa-miR-3122, hsa-miR-3123, hsa-miR-3126-3p, hsa-miR-3137, hsa-miR-3143, hsa-miR-3148, hsa-miR-3158-3p, hsa-miR-3159, hsa-miR-3161, hsa-miR-3163, hsa-miR-3174, hsa-miR-3188, hsa-miR-320a-3p, hsa-miR-320b, hsa-miR-320c, hsa-miR-320d,
hsa-miR-320e, hsa-miR-338-3p, hsa-miR-33a-3p, hsa-miR-340-3p, hsa-miR-34a-3p, hsa-miR-374a-3p, hsa-miR-374b-3p, hsa-miR-376a-3p, hsa-miR-376b-3p, hsa-miR-381-3p, hsa-miR-383-5p, hsa-miR-410-3p, hsa-miR-424-3p, hsa-miR-4255, hsa-miR-4276, hsa-miR-429, hsa-miR-4298, hsa-miR-4301, hsa-miR-4302, hsa-miR-4307, hsa-miR-4310, hsa-miR-4328, hsa-miR-4330, hsa-miR-451a, hsa-miR-496,
hsa-miR-497-3p, hsa-miR-498-5p, hsa-miR-499a-3p, hsa-miR-506-3p, hsa-miR-509-3-5p, hsa-miR-509-3p, hsa-miR-510-5p, hsa-miR-512-3p, hsa-miR-519c-3p, hsa-miR-520d-3p, hsa-miR-524-3p, hsa-miR-539-5p, hsa-miR-541-3p, hsa-miR-543, hsa-miR-545-3p, hsa-miR-548a-3p, hsa-miR-548c-3p, hsa-miR-548d-3p, hsa-miR-548e-3p, hsa-miR-548f-3p, hsa-miR-548g-3p, hsa-miR-548k, hsa-miR-548m, hsa-miR-548p, hsa-miR-548t-5p,
hsa-miR-548u, hsa-miR-548x-3p, hsa-miR-551b-3p, hsa-miR-556-3p, hsa-miR-558, hsa-miR-559, hsa-miR-567, hsa-miR-569, hsa-miR-570-3p, hsa-miR-574-3p, hsa-miR-575, hsa-miR-577, hsa-miR-582-3p, hsa-miR-589-3p, hsa-miR-593-3p, hsa-miR-595, hsa-miR-607, hsa-miR-613, hsa-miR-624-3p, hsa-miR-629-3p, hsa-miR-633, hsa-miR-651-5p, hsa-miR-655-3p, hsa-miR-656-3p, hsa-miR-659-3p,
hsa-miR-7-1-3p, hsa-miR-766-3p, hsa-miR-767-3p, hsa-miR-888-3p, hsa-miR-891b, hsa-miR-9-3p, hsa-miR-935, hsa-miR-944, hsa-miR-99a-3p, hsa-miR-99b-3p
